Ccnc
Mus musculus, miEAA, miRTarBase mature

microRNAs (2):
- mmu-miR-26a-5p
- mmu-miR-297a-5p
